Organism: Homo sapiens
Source: miEAA, miRTarBase mature

microRNAs (33):
hsa-miR-6751-3p hsa-miR-15a-5p hsa-miR-409-5p hsa-miR-6838-5p hsa-miR-4303 hsa-miR-208a-5p hsa-miR-548c-3p hsa-miR-4524a-5p hsa-miR-1279 hsa-miR-599 hsa-miR-455-5p hsa-miR-15b-5p hsa-miR-195-5p hsa-miR-208b-5p hsa-miR-487a-5p hsa-miR-1244 hsa-miR-497-5p hsa-miR-487a-3p hsa-miR-503-5p hsa-miR-4524b-5p hsa-miR-219a-1-3p hsa-miR-487b-5p hsa-miR-3200-5p hsa-miR-524-5p hsa-miR-92a-3p
hsa-miR-374a-3p hsa-miR-646 hsa-miR-16-5p hsa-miR-424-5p hsa-miR-520d-5p hsa-miR-154-3p hsa-miR-676-5p hsa-miR-1199-5p

microRNA set: KPNA3
